Organism: Homo sapiens
Source: Harmonizome dataset Reactome Pathways 2024
Set type: pathway
Association: protein-pathway associations from curated pathways
Measurement: association by literature curation

Genes (18):
STAT1, LRRFIP1, STAT5A, CUX1, STAT3, STAT5B, BCR, MYO18A, CNTRL, GRB2, TRIM24, PIK3CA, FGFR1OP2, CEP43, GAB2, CPSF6, PIK3R1, ZMYM2

Gene set: Signaling by cytosolic FGFR1 fusion mutants
Link: https://reactome.org/PathwayBrowser/#/R-HSA-1839117
